Organism: Homo sapiens
Source: Harmonizome dataset Pathway Commons Protein-Protein Interactions
Set type: interacting protein
Association: protein-protein associations from low-throughput or high-throughput protein-protein interaction data
Measurement: association by data aggregation

Genes (387):
ACACA, ACTA2, ACTB, ACTG2, ACTL6A, ADAR, ALYREF, ANXA1, ARID4A, ARID4B, ASH2L, ATP5F1A, ATXN2L, BAZ1B, BAZ2A, BCL9, BCL9L, BLOC1S1, BORCS5, BORCS7, BRD8, BRMS1, CAND1, CBX3, CCNB1,
CCND1, CDK1, CDK4, CHD3, CHD4, CKB, CLTC, COBLL1, COPRS, COPS5, CPSF1, CTNNB1, CTSG, CUL1, CUL3, CUL4A, CUL4B, CUL5, DDB1, DDX17, DDX19A, DDX19B, DDX21, DDX3X, DDX3Y,
DDX6, DEFA1, DEFA3, DEFA4, DHX15, DHX30, DHX9, DMAP1, DMBT1, DNMT1, DNMT3B, DYNC2H1, DYNLL1, E2F1, EDC4, EED, EEF1A1, EEF1A1P5, EEF1A2, EHMT1, EHMT2, EIF2B4, ELANE, ELAVL1, ELOB,
ENO1, ENY2, EP300, EP400, EPC1, ERH, EZH2, FAU, FBXW11, FUS, GAPDH, GART, GATAD2A, GATAD2B, GPS2, GRPEL1, H1-1, H1-10, H1-6, H2AC12, H2AC13, H2AC19, H2AC20, H2AC25, H2AC4,
H2AC6, H2AC7, H2AJ, H2BC1, H2BC11, H2BC12, H2BC12L, H2BC13, H2BC14, H2BC15, H2BC17, H2BC18, H2BC21, H2BC26, H2BC3, H2BC5, H2BC7, H2BC9, H3-3A, H3-4, H3C15, H3C2, H4C6, HDAC1, HDAC10,
HDAC2, HDAC3, HDAC8, HMG20B, HNRNPA0, HNRNPA1, HNRNPA1L2, HNRNPA2B1, HNRNPA3, HNRNPAB, HNRNPC, HNRNPD, HNRNPDL, HNRNPF, HNRNPH1, HNRNPH2, HNRNPH3, HNRNPK, HNRNPL, HNRNPR, HNRNPU, HNRNPUL1, HSD17B10, HSP90AB1, HSPA1L,
HSPA2, HSPA5, HSPA6, HSPA7, HSPD1, IGF2BP1, IGF2BP2, IGF2BP3, IGHA1, IGHG1, IGHG2, IGKC, IGLC1, IGLC2, IGLC6, ILF2, ILF3, ING3, IRS4, KAT5, KDM1A, KDM6B, KMT2D, KMT5A, KPNA3,
KPNA4, KPNB1, LDHA, LDHB, LEF1, LGALS3BP, LTF, LYZ, MAPK11, MAPK14, MAPKAPK3, MATR3, MAX, MBD3, MCCC1, MCCC2, MEAF6, MEN1, MIB2, MORF4L1, MORF4L2, MOV10, MPO, MRGBP, MRPL12,
MTA1, MTA2, MTA3, MYBBP1A, MYC, NAP1L1, NAP1L4, NCAPD3, NCAPG2, NCAPH2, NCOR1, NCOR2, NEDD8, NEFH, NHS, NISCH, NKRF, NPM1, NUCLEOLIN, PABPC1, PABPC4, PABPN1, PCBP2, PCCA, PCCB,
PCID2, PCMT1, PFN1, PHB2, PHF21A, PIK3CA, PIK3CB, PIK3R1, PIK3R2, PIK3R3, PIP, POTEE, POTEF, PPIA, PRDM9, PRKRA, PRMT1, PRMT5, PRMT6, PRTN3, PTBP1, PTMA, PYGO1, PYGO2, RALY,
RB1, RBBP4, RBBP5, RBBP7, RBMX, RCOR1, REST, RILPL1, RPL10A, RPL11, RPL12, RPL13A, RPL13AP3, RPL14, RPL15, RPL17, RPL18, RPL18A, RPL19, RPL21, RPL22, RPL23, RPL23A, RPL24, RPL26,
RPL26L1, RPL27, RPL27A, RPL28, RPL3, RPL30, RPL31, RPL32, RPL34, RPL35, RPL35A, RPL36, RPL36A, RPL36AL, RPL37A, RPL38, RPL4, RPL5, RPL6, RPL7, RPL7A, RPL8, RPLP0, RPLP1, RPS10,
RPS11, RPS12, RPS13, RPS15A, RPS16, RPS18, RPS19, RPS2, RPS20, RPS21, RPS23, RPS24, RPS26, RPS3, RPS3A, RPS4X, RPS5, RPS6, RPS7, RPS8, RPS9, RPSA, RRP8, RTRAF, RUVBL1,
RUVBL2, SAP130, SAP18, SAP30, SAP30BP, SAP30L, SERBP1, SIN3A, SIN3B, SIRT1, SLC25A31, SLC25A4, SLC25A5, SLC25A6, SMARCA5, SNRPD3, SPIRE1, SPTBN1, SPTBN2, SRP9, SRSF4, SRSF5, SRSF6, STAT1, STAT2,
STAU1, SUDS3, SUMO2, SUV39H1, SUZ12, SYNCRIP, TAF1, TBL1X, TBL1XR1, TCF7, TCF7L1, TCF7L2, TRRAP, TUBA1A, TUBA1C, TUBB, TUBB4B, UBC, UBTF, UNG, UPF1, VPS72, WDR6, WDR77, WNK1,
WNK2, WNK3, XRN2, YBX1, YBX3, YEATS4, YWHAB, YWHAE, YWHAG, YWHAQ, YWHAZ, ZNF346

Gene list: HIST1H2AJ
histone cluster 1, H2aj. Histones are basic nuclear proteins that are responsible for the nucleosome structure of the chromosomal fiber in eukaryotes. Two molecules of each of the four core histones (H2A, H2B, H3, and H4) form an octamer, around which approximately 146 bp of DNA is wrapped in repeating units, called nucleosomes. The linker histone, H1, interacts with linker DNA between nucleosomes and functions in the compaction of chromatin into higher order structures. This gene is intronless and encodes a member of the histone H2A family. Transcripts from this gene lack polyA tails but instead contain a palindromic termination element. This gene is found in the small histone gene cluster on chromosome 6p22-p21.3. [provided by RefSeq, Jul 2008] (NCBI Entrez Gene Database, 8331)
Link: http://www.ncbi.nlm.nih.gov/gene/8331
